Organism: Pseudomonas aeruginosa PAO1
Source: Gene Ontology annotations
Aspect: biological process
Evidence codes: IBA biological aspect of ancestor; IEA electronic annotation

Genes annotated directly (1):
- PA0845 (neutral ceramidase): involved in, IEA; IBA

Further genes annotated to more specific terms (1):
- PA2794

GO term: ceramide catabolic process
The chemical reactions and pathways resulting in the breakdown of ceramides, any N-acetylated sphingoid.
Identifier: GO:0046514
Synonyms: ceramide breakdown; ceramide catabolism; ceramide degradation
Parent terms: is a ceramide metabolic process; is a sphingolipid catabolic process
Child terms with annotated genes: ganglioside catabolic process (1)
